Set: hsa-miR-148a-3p
Species: Homo sapiens
Database: Harmonizome dataset MiRTarBase microRNA Targets
Link: http://mirtarbase.mbc.nctu.edu.tw/php/detail.php?mirtid=MIRT000020
Set type: microRNA
Association: target gene-microRNA associations from low-throughput or high-throughput microRNA targeting studies
Measurement: association by data aggregation

Genes (81):
ACVR1, ADARB1, AMELX, ANP32A, APC, APPBP2, ARRDC3, AURKB, BCL2, BTBD3, CBX3, CCKBR, CCNI, CDC25B, CDK19, CYCS, DENR, DNAJB4, DNMT1, DNMT3B, DSTYK, DYNLL2, DYRK1A, GAS1, GNB5,
GOLIM4, GPATCH8, HCCS, HLA-G, HMGB1, HOXC8, HSP90B1, HSPA4, IRS1, KANSL1, KIAA1549, LBR, LYSMD1, MAP3K4, MRPL45, MSL3, MTMR9, MYCBP2, NONO, NR1I2, OR2C3, PALS1, PAN3, PBXIP1, POFUT1,
PRNP, PSMD9, PTPN23, PTPN4, RAB10, RAB12, RAB1B, RAB34, RASSF8, RPS17, RPS6KA5, SECISBP2L, SESTD1, SLC25A3, SLC2A3, SNAPIN, SPRY2, TENT2, TGIF2, TMED7, TMEM14A, TMEM9B, TNRC6A, TRIM59, UQCRQ,
USP38, VPS41, WAPL, WDTC1, ZNF490, ZNF92
